# Synthesis of DNA

Organism: Homo sapiens
Source: Harmonizome dataset Reactome Pathways 2024
Set type: pathway
Association: protein-pathway associations from curated pathways
Measurement: association by literature curation

Genes (108):
PSMD7, ANAPC16, RPA2, POLD3, GINS2, FEN1, SKP1, PSMB5, POLA2, RFC4, PSMC6, PSMD6, GINS4, RBX1, MCM6, UBE2E1, ANAPC1, PSMD12, ANAPC11, ORC3, PSMC4, PSMD8, PRIM1, ORC2, CCNE1,
PSMA1, POLE, CDK2, PSMB6, ANAPC5, PSMB1, CUL1, ANAPC2, UBA52, CDC27, PSMD14, MCM7, MCM5, PSMB3, PSMA6, CDC6, PSMD11, PSMA4, CDC45, UBE2C, RFC2, PRIM2, PSMA3, PSMD13, ORC5,
PSMD2, GINS3, RPA3, ANAPC10, CDC16, SEM1, ANAPC7, ANAPC15, PSMC3, MCM3, CCNE2, PCNA, POLD4, ANAPC4, UBB, GMNN, SKP2, CDT1, PSMB4, ORC6, UBC, ORC1, PSMD3, POLE2, PSMB2,
RPS27A, DNA2, PSMD1, LIG1, CDC23, PSMB7, PSMA2, RFC1, POLD1, PSMA5, POLD2, ADRM1, PSMA7, POLA1, PSMC5, GINS1, PSMC2, RFC5, ORC4, UBE2S, CCNA2, RFC3, MCM2, PSMC1, RPA1,
POLE3, CCNA1, FZR1, MCM8, CDC26, MCM4, UBE2D1, POLE4

Link: https://reactome.org/PathwayBrowser/#/R-HSA-69239
